Cell type: Goblet cells, Intestine
Species: Mus musculus
Database: singleCellBase
Papers: Parasitic helminths induce fetal-like reversion in the intestinal stem cell niche | Self-organization and symmetry breaking in intestinal organoid development | Ketone body signaling mediates intestinal stem cell homeostasis and adaptation to diet | Ascl2-Dependent Cell Dedifferentiation Drives Regeneration of Ablated Intestinal Stem Cells | Phenotypic landscape of intestinal organoid regeneration
Tissue: Intestine

Markers, PMID 29950724 (1):
Muc2

Markers, PMID 31019299 (1):
Muc2

Markers, PMID 31442404 (1):
NA

Markers, PMID 31442404 (1):
- NA

Markers, PMID 31442404 (1):
- NA

Markers, PMID 32084390 (2):
- Tff3 (trefoil factor 3, intestinal)
- Muc2 (mucin 2)

Markers, PMID 33029001 (4):
Agr2, Clca1, Muc2, Tff3
